Organism: Homo sapiens
Source: miEAA, NPInter mature

microRNAs (37):
hsa-miR-6884-5p hsa-miR-491-3p hsa-miR-299-3p hsa-miR-758-3p hsa-miR-412-3p hsa-miR-212-5p hsa-miR-10a-3p hsa-miR-328-3p hsa-miR-147b-3p hsa-miR-450a-1-3p hsa-miR-138-2-3p hsa-miR-3167 hsa-miR-133b hsa-miR-214-5p hsa-miR-876-5p hsa-miR-4319 hsa-miR-652-3p hsa-miR-346 hsa-miR-216a-3p hsa-miR-6504-3p hsa-miR-1249-3p hsa-miR-19b-1-5p hsa-miR-125b-5p hsa-miR-135b-5p hsa-miR-219a-5p
hsa-miR-339-5p hsa-miR-4782-5p hsa-miR-331-3p hsa-miR-296-3p hsa-miR-103a-2-5p hsa-miR-127-5p hsa-miR-22-3p hsa-miR-125a-3p hsa-miR-7-2-3p hsa-miR-744-3p hsa-miR-10b-3p hsa-miR-9-5p

microRNA set: AC004152.5
